Gene list: ribosome binding (GO:0043022)
Species: Caenorhabditis elegans
Database: WormEnrichr library GO Molecular Function GeneRIF Predicted zscore
Set type: genes predicted for the term from their co-expression with genes already linked to it

Genes (200):
F26F2.7 Y56A3A.16 egg-3 rme-2 C50B6.3 H05L14.2 smc-4 T24D1.3 C01F1.6 glp-1 rpn-1 Y53C12A.11 puf-11 wee-1.3 M01F1.8 F33E11.3 gls-1 F54D11.3 zim-3 mrp-7 mask-1 pup-2 C06A1.4 taf-6.2 C27D9.1
elli-1 dro-1 acs-13 mre-11 rmh-1 xpf-1 ima-2 hrde-1 chs-1 Y41D4B.4 nos-1 par-4 ztf-20 F31F6.1 chin-1 bath-40 F54E12.2 F56C9.6 scc-1 sqv-5 icp-1 puf-3 gla-3 T01C3.3 spd-1
nmy-2 xnd-1 D1044.6 mut-7 rcor-1 gsox-1 ptc-1 egg-4 mex-5 dagl-2 npp-9 puf-10 rnp-8 rga-3 K11H3.4 sep-1 Y65A5A.2 eif-2Bdelta nemp-1 C50E3.5 C50F2.2 hcp-1 clk-2 nos-3 zwl-1
cpg-2 him-6 tpxl-1 usp-4 msh-6 memi-1 cye-1 inpp-4B npp-7 acs-4 tbcd-1 mex-1 pod-1 pqn-59 cyp-31A3 plk-3 tbc-20 vbh-1 Y48G1C.8 gfat-1 Y48G1BL.5 T19B4.5 smc-6 kca-1 dna-2
gld-1 dgtr-1 K12D12.5 wdr-5.3 wago-4 set-14 scc-3 mcm-2 sel-5 F45F2.10 pqn-20 imb-3 zyg-9 memi-2 mrp-4 K05C4.4 apx-1 T23H2.3 slmp-1 K09D9.12 egg-2 ani-1 gld-4 rskn-1 cpg-1
mel-28 rad-54.L par-3 cbd-1 lin-36 F31F6.3 T21B10.3 vps-35 cpb-3 egg-6 dog-1 ifet-1 R04D3.3 cdc-48.1 wago-1 perm-1 T07C4.3 acly-2 puf-8 F13B12.6 kars-1 R119.1 usp-48 hrpk-1 sumv-1
Y53F4B.9 Y102A5C.5 lotr-1 cept-2 cyp-31A2 maph-1.2 F41H10.3 Y57A10A.31 cey-2 hpo-40 H04D03.2 nefr-1 Y59A8B.21 cpar-1 parp-1 K11H3.8 ced-3 duo-1 pold-1 athp-1 trmt-6 C32D5.10 ubxn-3 npp-14 gtbp-1
tcc-1 R10H10.7 klp-19 hcp-4 mip-2 C10G11.6 uba-2 nfx-1 oops-1 ZK637.6 gln-5 C14B1.7 cdt-2 puf-5 W04A8.6 rbm-26 him-1 gfat-2 memi-3 let-711 wrn-1 car-1 egg-1 cgh-1 F43D2.2
